GO term: positive regulation of vitamin D receptor signaling pathway
Species: Canis lupus familiaris
Database: Gene Ontology annotations
Description: Any process that activates or increases the frequency, rate or extent of vitamin D receptor signaling pathway activity.
Identifier: GO:0070564
Synonyms: positive regulation of VDR signaling pathway; positive regulation of vitamin D receptor signalling pathway; up regulation of vitamin D receptor signaling pathway; up-regulation of vitamin D receptor signaling pathway; upregulation of vitamin D receptor signaling pathway
Parent terms: is a regulation of vitamin D receptor signaling pathway; is a positive regulation of intracellular signal transduction
Regulates: positively regulates vitamin D receptor signaling pathway
Aspect: biological process
Evidence codes: IEA electronic annotation

Genes annotated directly (3):
- CYP27B1 (cytochrome P450 family 27 subfamily B member 1): involved in, IEA
- VDR (vitamin D receptor): involved in, IEA
- MN1 (MN1 proto-oncogene, transcriptional regulator): involved in, IEA
